Organism: Homo sapiens
Source: Enrichr library PheWeb 2019
Set type: genes mapped to variants associated with a trait
Resource: http://pheweb.sph.umich.edu/

Genes (23):
- CNTNAP2 (contactin associated protein 2)
- TNIK (TRAF2 and NCK interacting kinase)
- FAM135B (family with sequence similarity 135 member B)
- ERG (ETS transcription factor ERG)
- HNF4G (hepatocyte nuclear factor 4 gamma)
- STUM (stum, mechanosensory transduction mediator homolog)
- TSGA10 (testis specific 10)
- CNTN5 (contactin 5)
- GOLGA8A (golgin A8 family member A)
- NOX4 (NADPH oxidase 4)
- TMX3 (thioredoxin related transmembrane protein 3)
- FAT3 (FAT atypical cadherin 3)
- GMDS (GDP-mannose 4,6-dehydratase)
- RBMS3 (RNA binding motif single stranded interacting protein 3)
- AC004899.1
- TSLP (thymic stromal lymphopoietin)
- PCDH15 (protocadherin related 15)
- PLXNA1 (plexin A1)
- CYCS (cytochrome c, somatic)
- SUMF1 (sulfatase modifying factor 1)
- FAM169A (family with sequence similarity 169 member A)
- LYZL1 (lysozyme like 1)
- SEMA6A (semaphorin 6A)

Gene list: Dysphagia
